GO term: regulation of muscle filament sliding speed
Species: Canis lupus familiaris
Database: Gene Ontology annotations
Description: Any process that modulates the velocity of muscle filament sliding.
Identifier: GO:0032972
Parent terms: is a regulation of muscle filament sliding; is a regulation of biological quality
Aspect: biological process
Evidence codes: IEA electronic annotation

Genes annotated directly (1):
- TNNC1 (troponin C1, slow skeletal and cardiac type): involved in, IEA
